Organism: Homo sapiens
Source: Harmonizome dataset DISEASES Text-mining Gene-Disease Association Evidence Scores
Set type: disease
Association: gene-disease associations from automated text-mining of biomedical literature
Measurement: association by text-mining

Genes (2):
SS18, ALB

Set: colorado tick fever
A viral infectious disease that results_in infection, has_material_basis_in Colorado tick fever virus, which is transmitted_by rocky mountain wood tick, Dermacentor andersoni. The infection has_symptom fever for 2-3 days, followed by an afebrile period of similar duration and then another 2-3 days of fever, has_symptom headache, has_symptom myalgia, and has_symptom fatigue. (Human Disease Ontology, DOID_4885)
